stratum opticum
Danio rerio, ZFIN single-gene phenotypes, by affected structure or process

Portion of tissue that is the most superficial layer of the tectal neuropil closest to the eye target of the retinal axons.

Identifier: ZFA:0001349
Synonyms: strata opticum
Parent terms: is a anatomical entity; is a portion of tissue; part of tectal neuropile
Aspect: zebrafish anatomy

Genes whose perturbation gives this phenotype (1):
- reln (reelin): (absent) reln<nub23/nub23> (AB) ZDB-PUB-190724-9
